# rno-miR-223-5p

Organism: Rattus norvegicus
Source: miRDB v6.0
Method: targets predicted by MirTarget, scored from 50 to 100; a score above 80 is most likely real

Predicted targets, score 80 to 90 (37):
- Tspan12 (tetraspanin 12)
- Rps6ka3 (ribosomal protein S6 kinase A3)
- Bicdl1 (BICD family like cargo adaptor 1)
- Rras2 (RAS related 2)
- Tm2d2 (TM2 domain containing 2)
- Zfpm2 (zinc finger protein, multitype 2)
- Rock2 (Rho-associated coiled-coil containing protein kinase 2)
- Ccdc34 (coiled-coil domain containing 34)
- Tbl1xr1 (TBL1X/Y related 1)
- Nek8 (NIMA-related kinase 8)
- Patj (PATJ, crumbs cell polarity complex component)
- Nmnat1 (nicotinamide nucleotide adenylyltransferase 1)
- Kcnv1 (potassium voltage-gated channel modifier subfamily V member 1)
- Ndufs4 (NADH:ubiquinone oxidoreductase subunit S4)
- Nutf2 (nuclear transport factor 2)
- Cnot7 (CCR4-NOT transcription complex, subunit 7)
- Gpr37 (G protein-coupled receptor 37)
- Mgat4a (alpha-1,3-mannosyl-glycoprotein 4-beta-N-acetylglucosaminyltransferase A)
- Cyp26b1 (cytochrome P450, family 26, subfamily b, polypeptide 1)
- Rgs4 (regulator of G-protein signaling 4)
- Trappc10 (trafficking protein particle complex subunit 10)
- Atp2a2 (ATPase sarcoplasmic/endoplasmic reticulum Ca2+ transporting 2)
- Sptlc3 (serine palmitoyltransferase, long chain base subunit 3)
- Pcdhb20 (protocadherin beta 20)
- Cfap20 (cilia and flagella associated protein 20)
- Chmp4c (charged multivesicular body protein 4C)
- Zfp644 (zinc finger protein 644)
- Slc24a2 (solute carrier family 24 member 2)
- Lpp (LIM domain containing preferred translocation partner in lipoma)
- Hsf2bp (heat shock transcription factor 2 binding protein)
- Mcpt4 (mast cell protease 4)
- Ppp1r2 (protein phosphatase 1, regulatory (inhibitor) subunit 2)
- Papss1 (3'-phosphoadenosine 5'-phosphosulfate synthase 1)
- Slc44a1 (solute carrier family 44 member 1)
- Snrnp27 (small nuclear ribonucleoprotein U4/U6.U5 subunit 27)
- Art4 (ADP-ribosyltransferase 4)
- C13h1orf74 (similar to human chromosome 1 open reading frame 74)

Predicted targets, score 90 to 100 (15):
Gabrb3, Fech, Gtpbp2, Lrp6, Ereg, Ecel1, Slc2a13, Ankrd55, Mobp, Ranbp10, Bmper, Ywhaq, Naa15, Ppp1r12b, Tank

Transcript models since retired from RefSeq, score 80 or more (1):
NM_001109308
